Organism: Mus musculus
Source: miEAA, TransmiR Transcription factors precursor

microRNAs (2):
mmu-mir-132, mmu-mir-212

microRNA set: MSK
